# positive regulation of cAMP/PKA signal transduction

Organism: Candida tropicalis MYA-3404
Source: Gene Ontology annotations
Aspect: biological process
Evidence codes: IEA electronic annotation

Any process that activates or increases the frequency, rate or extent of cAMP/PKA signal transduction.

Genes annotated directly (1):
- SRV2 (adenylate cyclase-binding protein): acts upstream of or within, IEA

Identifier: GO:0141163
Synonyms: positive regulation of cAMP/PKA signaling
Parent terms: is a regulation of cAMP/PKA signal transduction; is a positive regulation of intracellular signal transduction
Regulates: positively regulates cAMP/PKA signal transduction
